# GOBP_PROTEIN_K29_LINKED_UBIQUITINATION

Organism: Mus musculus
Source: MSigDB 2026.2.Mm, GO biological process

protein K29-linked ubiquitination

Members (12):
Rnf167, Ube2s, Itch, Ube2t, Akt1, Rnf186, Rnf126, Traf7, Trip12, Ubr5, Trim10, Ube3c

Exact source: GO:0035519
